Gene list: MP:0004889 increased energy expenditure
Species: Mus musculus
Database: Enrichr library MGI Mammalian Phenotype 2017
Set type: genes associated with a phenotype

Genes (42):
- Cidec (cell death-inducing DFFA-like effector c)
- Agtr2 (angiotensin II receptor, type 2)
- Adipor2 (adiponectin receptor 2)
- Epm2a (epilepsy, progressive myoclonic epilepsy, type 2 gene alpha)
- Fmo5 (flavin containing monooxygenase 5)
- Gpsm1 (G-protein signalling modulator 1 (AGS3-like, C. elegans))
- Nsun2 (NOL1/NOP2/Sun domain family member 2)
- Bcat2 (branched chain aminotransferase 2, mitochondrial)
- Lclat1 (lysocardiolipin acyltransferase 1)
- Mc4r (melanocortin 4 receptor)
- Pnrc2 (proline-rich nuclear receptor coactivator 2)
- Pitx3 (paired-like homeodomain transcription factor 3)
- Npy6r (neuropeptide Y receptor Y6)
- Htr2c (5-hydroxytryptamine (serotonin) receptor 2C)
- Rad18 (RAD18 E3 ubiquitin protein ligase)
- Gpat3 (glycerol-3-phosphate acyltransferase 3)
- Nr1h4 (nuclear receptor subfamily 1, group H, member 4)
- Kcnj11 (potassium inwardly rectifying channel, subfamily J, member 11)
- THUMPD3-AS1
- Mfsd2a (MFSD2 lysolipid transporter A, lysophospholipid)
- Dusp1 (dual specificity phosphatase 1)
- Akap9 (A kinase anchor protein 9)
- Slc38a10 (solute carrier family 38, member 10)
- Slc13a5 (solute carrier family 13 (sodium-dependent citrate transporter), member 5)
- Mark2 (MAP/microtubule affinity regulating kinase 2)
- Ncor1 (nuclear receptor co-repressor 1)
- Cers6 (ceramide synthase 6)
- Irx3 (Iroquois related homeobox 3)
- Maf1 (MAF1 homolog, negative regulator of RNA polymerase III)
- Tlr2 (toll-like receptor 2)
- Acer1 (alkaline ceramidase 1)
- Ccny (cyclin Y)
- Ncoa3 (nuclear receptor coactivator 3)
- Scn4a (sodium channel, voltage-gated, type IV, alpha)
- Mark3 (MAP/microtubule affinity regulating kinase 3)
- INS
- Cckbr (cholecystokinin B receptor)
- Fto (FTO alpha-ketoglutarate dependent dioxygenase)
- Prkar2b (protein kinase, cAMP dependent regulatory, type II beta)
- Ptpn11 (protein tyrosine phosphatase, non-receptor type 11)
- Abcg1 (ATP binding cassette subfamily G member 1)
- Nr2c2 (nuclear receptor subfamily 2, group C, member 2)
